Gene list: PMC9827063-mmc2.xlsx-UP-aKGvsGln2 UP
Species: Homo sapiens
Database: Enrichr library Rummagene signatures
Study: PMC9827063
Set type: gene sets mined from supplementary tables of open-access papers
Resource: https://rummagene.com/

Labelled up (57):
- ABCC3 (ATP binding cassette subfamily C member 3)
- ADAMTS12 (ADAM metallopeptidase with thrombospondin type 1 motif 12)
- ANGPTL4 (angiopoietin like 4)
- ANKRA2 (ankyrin repeat family A member 2)
- ARRDC4 (arrestin domain containing 4)
- C1QTNF1 (C1q and TNF related 1)
- CCL2 (C-C motif chemokine ligand 2)
- CCND2 (cyclin D2)
- CFLAR (CASP8 and FADD like apoptosis regulator)
- CPEB4 (cytoplasmic polyadenylation element binding protein 4)
- CREG1 (cellular repressor of E1A stimulated genes 1)
- CSGALNACT2 (chondroitin sulfate N-acetylgalactosaminyltransferase 2)
- CXCL1 (C-X-C motif chemokine ligand 1)
- CXCL2 (C-X-C motif chemokine ligand 2)
- CXCL3 (C-X-C motif chemokine ligand 3)
- DNAJA4 (DnaJ heat shock protein family (Hsp40) member A4)
- DNAJB4 (DnaJ heat shock protein family (Hsp40) member B4)
- DUSP6 (dual specificity phosphatase 6)
- EPHX1 (epoxide hydrolase 1)
- ERO1B (endoplasmic reticulum oxidoreductase 1 beta)
- F3 (coagulation factor III, tissue factor)
- H2AC4 (H2A clustered histone 4)
- H2AC8 (H2A clustered histone 8)
- HIPK3 (homeodomain interacting protein kinase 3)
- HSD11B1 (hydroxysteroid 11-beta dehydrogenase 1)
- HYAL3 (hyaluronidase 3)
- ICOSLG (inducible T cell costimulator ligand)
- IL6 (interleukin 6)
- JCAD (junctional cadherin 5 associated)
- KCNJ2 (potassium inwardly rectifying channel subfamily J member 2)
- MDM2 (MDM2 proto-oncogene)
- NABP1 (nucleic acid binding protein 1)
- NQO1 (NAD(P)H quinone dehydrogenase 1)
- OLFM2 (olfactomedin 2)
- PAPPA (pappalysin 1)
- PCMTD1 (protein-L-isoaspartate (D-aspartate) O-methyltransferase domain containing 1)
- PCSK5 (proprotein convertase subtilisin/kexin type 5)
- PDK4 (pyruvate dehydrogenase kinase 4)
- PHF10 (PHD finger protein 10)
- PLSCR4 (phospholipid scramblase 4)
- PRRG1 (proline rich and Gla domain 1)
- PSD3 (pleckstrin and Sec7 domain containing 3)
- SLC2A12 (solute carrier family 2 member 12)
- SPARC (secreted protein acidic and cysteine rich)
- SRPX2 (sushi repeat containing protein X-linked 2)
- TGFBR2 (transforming growth factor beta receptor 2)
- TMEM59L (transmembrane protein 59 like)
- TMEM68 (transmembrane protein 68)
- TNFRSF21 (TNF receptor superfamily member 21)
- TP53INP1 (tumor protein p53 inducible nuclear protein 1)
- TRAF1 (TNF receptor associated factor 1)
- TRIM50 (tripartite motif containing 50)
- USP46 (ubiquitin specific peptidase 46)
- VCAN (versican)
- WASF3 (WASP family member 3)
- WNT5A (Wnt family member 5A)
- ZMAT3 (zinc finger matrin-type 3)
